Organism: Homo sapiens
Source: Harmonizome dataset DISEASES Text-mining Gene-Disease Association Evidence Scores
Set type: disease
Association: gene-disease associations from automated text-mining of biomedical literature
Measurement: association by text-mining

Genes (120):
HLA-DOB, PRNT, FRS3, SNX3, CDH5, CRP, MX1, EHF, LAIR2, ERVW-1, ZNF165, SLC71A1, KIR2DS4, ACKR5, LAIR1, TTC39A, GOT1, GOT2, MCM8, TNF, IRF3, KIR3DL1, GP2, SEBOX, BHLHE22,
SHKBP1, DENND2B, FABP6, B2M, ROBO4, PEX2, HBD, CD4, HLA-C, PIK3R2, CD55, IL6, MINK1, FAM20C, F3, SEMA4D, SNRPA, SPRED1, HBB, F2, ITGB8, FBL, CD79A, ITGB6, ITGB7,
GPR15, EVC, KEL, THEM4, FYN, FBLL1, CYS1, IFNA1, ICAM1, MX2, ROBO1, ANGPT1, IDO1, RHAG, LGALS3BP, ALB, ICAM2, LYZ, HLA-A, SRMS, C3, CSN2, PIK3C2A, VCAM1, GATA3,
TFRC, CD226, RECK, IL1B, UBR5, TJP1, CHD7, LDHC, RNASE1, IGHV3-30, POLI, LALBA, FASLG, ITGB4, ALAD, CDIPT, ITGB3, PLG, SERPINC1, CCL5, IL21, TRAF3, MN1, SERPINF2, IGKV1-17,
GZMB, HLA-B, IRF7, SRSF9, NBPF10, CASP2, FOXP3, RICTOR, KNG1, SLPI, HAND1, SRSF1, NDUFA5, LDHA, HLA-E, NPHS2, IL1A, NPPA, VWF, MRAP

Gene list: hemorrhagic fever with renal syndrome
A viral infectious disease that is a hemorrhagic fever, located_in kidney, has_material_basis_in Hantaan virus, has_material_basis_in Dobrava-Belgrade virus, has_material_basis_in Seoul virus, or has_material_basis_in Puumala virus, which are carried and transmitted_by rodents. The infection has_symptom headache, has_symptom fever, has_symptom muscle pains, has_symptom facial flush, has_symptom petechiae, has_symptom hemorrhagic features, has_symptom proteinuria, and has_symptom renal failure. (Human Disease Ontology, DOID_11266)
